GO term: mRNA (adenine-N1-)-methyltransferase activity
Species: Rattus norvegicus
Database: Gene Ontology annotations
Description: Catalysis of the reaction: S-adenosyl-L-methionine + adenine in mRNA = S-adenosyl-L-homocysteine + N(1)-methyladenine in mRNA.
Identifier: GO:0061953
Parent terms: is a mRNA methyltransferase activity
Aspect: molecular function
Evidence codes: IEA electronic annotation; ISO sequence orthology; ISS sequence or structural similarity

Genes annotated directly (1):
- Trmt61a (tRNA methyltransferase 61A): enables, ISS; IEA; ISO
